# OLEANONIC ACID

Organism: Homo sapiens
Source: Probes & Drugs

Targets (6):
- F3 (coagulation factor III, tissue factor): cellular pActivity 9.66
- NOS2 (nitric oxide synthase 2): biochemical pActivity 4.43
- PNLIP (pancreatic lipase): biochemical pActivity 6.31
- PTPN1 (protein tyrosine phosphatase non-receptor type 1): biochemical pActivity 5.27
- PTPN2 (protein tyrosine phosphatase non-receptor type 2): biochemical pActivity 5.25
- PYGM (glycogen phosphorylase, muscle associated): biochemical pActivity 4.75
